microRNA set: alpha DNA polymerase:primase complex (GO:0005658)
Species: Mus musculus
Database: miEAA, GO Annotations indirect mature

microRNAs (7):
mmu-miR-3473d mmu-miR-1a-3p mmu-miR-881-3p mmu-miR-133a-3p mmu-miR-674-5p mmu-miR-126a-5p mmu-miR-206-3p
